Organism: Caenorhabditis elegans
Source: WormEnrichr library Pfam Domains 2019
Set type: genes whose proteins contain a domain or belong to a family

Genes (16):
- asm-1 (Sphingomyelin phosphodiesterase 1)
- asm-2 (Sphingomyelin phosphodiesterase 2)
- asm-3 (Putative sphingomyelin phosphodiesterase asm-3;Sphingomyelin phosphodiesterase)
- dbr-1 (Lariat debranching enzyme)
- gsp-1 (Serine/threonine-protein phosphatase PP1-alpha)
- gsp-2 (Serine/threonine-protein phosphatase PP1-beta)
- gsp-3 (Serine/threonine-protein phosphatase PP1-gamma)
- gsp-4 (Serine/threonine-protein phosphatase PP1-delta)
- let-92 (Serine/threonine-protein phosphatase 2A catalytic subunit)
- mre-11 (Double-strand break repair protein mre-11)
- pef-1 (Serine/threonine-protein phosphatase with EF-hands pef-1)
- pph-4.1 (Serine/threonine-protein phosphatase 4 catalytic subunit 1)
- pph-4.2 (Serine/threonine-protein phosphatase 4 catalytic subunit 2)
- pph-5 (Serine/threonine specific protein phosphatases domain-containing protein;Serine/threonine-protein phosphatase 5)
- pph-6 (Serine/threonine-protein phosphatase 6 catalytic subunit)
- tax-6 (Serine/threonine-protein phosphatase 2B catalytic subunit)

Set: Metallophos
